Organism: Homo sapiens
Source: Human Phenotype Ontology gene annotations

Genes with this phenotype in their diseases (1):
- SLC27A4 (solute carrier family 27 member 4): ichthyosis prematurity syndrome (OMIM:608649, 23/23)

Phenotype: Caseous vernix-like desquamation
Vernix caseosa is a physiological, viscous biofilm that is produced by desquamated fetal skin and sebaceous glands covering the fetus at the third trimester in-utero. The substance's gross morphology in post-partum is described by the etymology, as vernix means varnish, and caseosa means cheesy-like matter. This finding refers to an abnormally thick and greasy vernix caseosa-like scale present at birth.
Identifier: HP:0025724
Synonyms: Greasy, thick vernix caseosa-like scale
Parent terms: is a Abnormal fetal skin morphology
